Thyroid_Arora09_14genes
Homo sapiens, GeneSigDB

Table 1. Sixty-One Genes Differentially Expressed Between Benign  Borderline  and/or Malignant Thyroid Lesions Differentially expressed between malignant and borderline/benign lesions; * Fold change is shown relative to benign lesions.

Tissue: Thyroid
Study organism: Human
Platform: multiple platforms
Source paper: PMID 19658182, Table1b1

Genes (13):
- DIO1 (iodothyronine deiodinase 1)
- DTX4 (deltex E3 ubiquitin ligase 4)
- GALNT7 (polypeptide N-acetylgalactosaminyltransferase 7)
- HMGA2 (high mobility group AT-hook 2)
- IGFBP6 (insulin like growth factor binding protein 6)
- MET (MET proto-oncogene, receptor tyrosine kinase)
- PROS1 (protein S)
- SDC4 (syndecan 4)
- SERPINA1 (serpin family A member 1)
- SLC4A4 (solute carrier family 4 member 4)
- TIAM1 (TIAM Rac1 associated GEF 1)
- TIMP1 (TIMP metallopeptidase inhibitor 1)
- UPP1 (uridine phosphorylase 1)
